Disease: developmental and epileptic encephalopathy 52
Species: Xenopus tropicalis
Database: Alliance of Genome Resources disease annotations
Description: A developmental and epileptic encephalopathy characterized by infantile onset of refractory seizures and global neurological development delay, and intellectual disability that has material basis in homozygous or compound heterozygous mutation in the SCN1B gene on chromosome 19q13.
Identifier: DOID:0080455
Synonyms: DEE52; early infantile epileptic encephalopathy 52; EIEE52
Parent terms: is a early infantile epileptic encephalopathy; is a autosomal recessive disease; is a developmental and epileptic encephalopathy
Evidence codes: IEA electronic annotation

Associated genes (1):
- scn1b (sodium channel, voltage gated, type I beta subunit): implicated via orthology, IEA based on SCN1B (Hsa)
